Organism: Homo sapiens
Source: Gene Ontology annotations
Aspect: biological process
Evidence codes: IBA biological aspect of ancestor; IDA direct assay; IEA electronic annotation; IMP mutant phenotype; TAS traceable author statement

Genes annotated directly (42):
- LPAR3 (lysophosphatidic acid receptor 3): involved in, TAS PMID:10488122
- CHRM2 (cholinergic receptor muscarinic 2): involved in, TAS PMID:10895079; IBA
- MC5R (melanocortin 5 receptor): involved in, TAS PMID:7739752
- NPY1R (neuropeptide Y receptor Y1): involved in, TAS PMID:1317848
- CALCRL (calcitonin receptor like receptor): involved in, TAS PMID:7818539
- NPY (neuropeptide Y): involved in, TAS PMID:8132547
- MC2R (melanocortin 2 receptor): involved in, TAS PMID:9175632
- HTR7 (5-hydroxytryptamine receptor 7): involved in, TAS PMID:8226867; IBA
- HRH3 (histamine receptor H3): involved in, TAS PMID:10347254; IBA
- ADRB3 (adrenoceptor beta 3): involved in, TAS PMID:2570461
- DRD1 (dopamine receptor D1): involved in, IDA PMID:1282671
- HTR1D (5-hydroxytryptamine receptor 1D): involved in, TAS PMID:1565658; IBA
- HTR1E (5-hydroxytryptamine receptor 1E): involved in, TAS PMID:1733778; IBA
- HTR1B (5-hydroxytryptamine receptor 1B): involved in, TAS PMID:1559993; IBA
- OPRD1 (opioid receptor delta 1): involved in, TAS PMID:7808419
- PTGIR (prostaglandin I2 receptor): involved in, TAS PMID:7512962
- LHCGR (luteinizing hormone/choriogonadotropin receptor): involved in, TAS PMID:7719343
- MTNR1A (melatonin receptor 1A): involved in, TAS PMID:9645677; IEA
- CCL2 (C-C motif chemokine ligand 2): involved in, TAS PMID:10770925
- HRH2 (histamine receptor H2): involved in, TAS PMID:9725260; IBA
- HTR4 (5-hydroxytryptamine receptor 4): involved in, TAS PMID:9603189; IBA
- XCR1 (X-C motif chemokine receptor 1): involved in, TAS PMID:9632725
- MC3R (melanocortin 3 receptor): involved in, TAS PMID:8175743
- SSTR1 (somatostatin receptor 1): involved in, TAS PMID:8405411; IEA
- SSTR3 (somatostatin receptor 3): involved in, TAS PMID:8405411; IEA
- MTNR1B (melatonin receptor 1B): involved in, TAS PMID:7568007; IEA
- CNR1 (cannabinoid receptor 1): involved in, TAS PMID:1718258
- PTH1R (parathyroid hormone 1 receptor): involved in, TAS PMID:9927325
- MC1R (melanocortin 1 receptor): involved in, TAS PMID:9571181
- HTR5A (5-hydroxytryptamine receptor 5A): involved in, IBA; IEA
- SSTR5 (somatostatin receptor 5): involved in, TAS PMID:7908405; IEA
- HTR1F (5-hydroxytryptamine receptor 1F): involved in, TAS PMID:8380639; IBA
- CCR1 (C-C motif chemokine receptor 1): involved in, TAS PMID:7505609
- SSTR4 (somatostatin receptor 4): involved in, TAS PMID:8405411; IEA
- ANXA1 (annexin A1): involved in, IMP PMID:15187149; IDA PMID:25664854
- GALR3 (galanin receptor 3): involved in, IDA PMID:9832121
- HTR6 (5-hydroxytryptamine receptor 6): involved in, TAS PMID:8522988; IBA
- TSHR (thyroid stimulating hormone receptor): involved in, TAS PMID:8552586
- SSTR2 (somatostatin receptor 2): involved in, TAS PMID:7914078; IEA
- OR10J5 (olfactory receptor family 10 subfamily J member 5): involved in, IDA PMID:28842679; IEA
- VIPR1 (vasoactive intestinal peptide receptor 1): involved in, IDA PMID:8390245
- OPRM1 (opioid receptor mu 1): involved in, TAS PMID:7905839

Genes annotated directly: involved in, IBA (11):
CHRM1, CHRM3, CHRM4, CHRM5, DRD4, HRH1, HRH4, HTR1A, HTR2A, HTR2B, HTR2C

Further genes annotated to more specific terms (2):
AGT AGTR2

GO term: G protein-coupled receptor signaling pathway, coupled to cyclic nucleotide second messenger
A G protein-coupled receptor signaling pathway in which the signal is transmitted via the activation or inhibition of a nucleotide cyclase activity and a subsequent change in the concentration of a cyclic nucleotide.
Identifier: GO:0007187
Synonyms: G protein signaling, coupled to cyclic nucleotide second messenger; G protein signalling, coupled to cyclic nucleotide second messenger; G-protein coupled receptor signaling pathway, coupled to cyclic nucleotide second messenger; G-protein signaling, coupled to cyclic nucleotide second messenger; G-protein signalling, coupled to cyclic nucleotide second messenger; GPCR signaling pathway via cyclic nucleotide second messenger
Parent terms: is a G protein-coupled receptor signaling pathway
Child terms with annotated genes: G protein-coupled receptor signaling pathway coupled to cGMP nucleotide second messenger (2)
